GOBP_RRNA_3_END_PROCESSING
Mus musculus, MSigDB 2026.2.Mm, GO biological process

rRNA 3'-end processing

Exact source: GO:0031125

Members (13):
- Eri1 (exoribonuclease 1)
- Eri2 (exoribonuclease 2)
- Eri3 (exoribonuclease 3)
- Exosc1 (exosome component 1)
- Exosc10 (exosome component 10)
- Exosc2 (exosome component 2)
- Exosc3 (exosome component 3)
- Exosc7 (exosome component 7)
- Exosc8 (exosome component 8)
- Exosc9 (exosome component 9)
- Rexo1 (REX1, RNA exonuclease 1)
- Rexo5 (RNA exonuclease 5)
- Rps21 (ribosomal protein S21)
